# TCOF1

Organism: Homo sapiens
Source: miEAA, NPInter mature

microRNAs (23):
hsa-miR-378b, hsa-miR-744-3p, hsa-miR-922, hsa-miR-151a-3p, hsa-miR-3133, hsa-miR-1287-5p, hsa-miR-126-3p, hsa-miR-570-3p, hsa-miR-378a-3p, hsa-miR-129-2-3p, hsa-miR-548x-3p, hsa-miR-3065-3p, hsa-miR-378c, hsa-miR-3138, hsa-miR-93-3p, hsa-miR-432-3p, hsa-miR-2052, hsa-miR-7-1-3p, hsa-miR-7-2-3p, hsa-miR-101-3p, hsa-miR-615-3p, hsa-miR-3125, hsa-miR-324-3p
